increased partial thromboplastin time
Mus musculus, Mouse Genome Informatics, Mammalian Phenotype annotations of single-gene genotypes

increased amount of time it takes blood to clot after the addition of phospholipid, calcium, and an activator, e.g., silica, kaolin; measure of the quality of the intrinsic and common coagulation pathways

Identifier: MP:0012359
Synonyms: increased activated thromboplastin time; increased aPTT; prolonged activated partial thromboplastin time
Parent terms: is a increased bleeding time; is a abnormal partial thromboplastin time

Genes whose perturbation gives this phenotype (13):
- Mgat2 (mannoside acetylglucosaminyltransferase 2): Mgat2<tm1.1Jxm>/Mgat2<tm1.1Jxm> PMID:11805078
- Txnip (thioredoxin interacting protein): Txnip<tm1Jjy>/Txnip<tm1Jjy> PMID:16254043
- Mgat4b (mannoside acetylglucosaminyltransferase 4, isoenzyme B): Mgat4b<tm1.1Jxm>/Mgat4b<tm1.1Jxm> PMID:20015870
- Yod1 (YOD1 deubiquitinase): Yod1<em1Smoc>/Yod1<em1Smoc> PMID:38789414
- Vwf (Von Willebrand factor): Vwf<tm1Wgr>/Vwf<tm1Wgr> PMID:9689113
- Bmal1 (basic helix-loop-helix ARNT like 1): Bmal1<tm1Bra>/Bmal1<tm1Bra> PMID:21799179
- Stxbp5l (syntaxin binding protein 5-like): Stxbp5l<tm1.1Aljg>/Stxbp5l<tm1.1Aljg> PMID:24744148
- Kng1 (kininogen 1): Kng1<tm1Krmc>/Kng1<tm1Krmc> PMID:18000168
- F7 (coagulation factor VII): F7<tm1(tTA,tetO-F7)Edr>/F7<tm1(tTA,tetO-F7)Edr> PMID:16268461
- Klkb1 (kallikrein B, plasma 1): Klkb1<tm1Tigm>/Klkb1<tm1Tigm> PMID:21258336
- F9 (coagulation factor IX): F9<em1Dlli>/Y PMID:26964564; F9<em3Dlli>/Y PMID:26964564
- F12 (coagulation factor XII (Hageman factor)): F12<tm1Fjc>/F12<tm1Fjc> PMID:16732380
- F11 (coagulation factor XI): F11<tm1Gjb>/F11<tm1Gjb> PMID:9518045
